# MP_ENHANCED_LEUKOCYTE_MIGRATION

Organism: Mus musculus
Source: MSigDB 2026.2.Mm, Mammalian Phenotype Ontology

enhanced ability of blood leukocytes to move within or between different tissues and organs of the body by binding to high endothelial venules (HEV), then tethering and rolling along the luminal aspects of HEV

Members (13):
- Nos3 (nitric oxide synthase 3, endothelial cell)
- Edil3 (EGF-like repeats and discoidin I-like domains 3)
- Adam17 (a disintegrin and metallopeptidase domain 17)
- Pax5 (paired box 5)
- Glg1 (golgi apparatus protein 1)
- Inpp5d (inositol polyphosphate-5-phosphatase D)
- Arhgap25 (Rho GTPase activating protein 25)
- Itgal (integrin alpha L)
- Sele (selectin, endothelial cell)
- Adora2b (adenosine A2b receptor)
- Rgs1 (regulator of G-protein signaling 1)
- Arhgef6 (Rac/Cdc42 guanine nucleotide exchange factor 6)
- Nos1 (nitric oxide synthase 1, neuronal)

Exact source: MP:0020213
